GO term: DNA methylation-dependent constitutive heterochromatin formation
Species: Xenopus tropicalis
Database: Gene Ontology annotations
Description: Formation of constitutive heterochromatin by a pathway that includes methylation of genomic DNA such as CpG islands.
Identifier: GO:0006346
Synonyms: DNA methylation-dependent heterochromatin assembly; DNA methylation-dependent heterochromatin formation
Parent terms: is a constitutive heterochromatin formation
Child terms with annotated genes: gene silencing by piRNA-directed DNA methylation (2)
Aspect: biological process
Evidence codes: IBA biological aspect of ancestor; IEA electronic annotation

Genes annotated directly (4):
- mbd2 (methyl-CpG binding domain protein 2): involved in, IBA
- hells (helicase, lymphoid specific): involved in, IBA
- mbd3 (methyl-CpG binding domain protein 3): involved in, IBA
- setdb1 (SET domain bifurcated 1): acts upstream of or within, IEA

Further genes annotated to more specific terms (2):
- piwil2 (piwi-like RNA-mediated gene silencing 2)
- tdrd5 (tudor domain containing 5)
